# TG(22:4(7Z,10Z,13Z,16Z)/22:6(4Z,7Z,10Z,13Z,16Z,19Z)/22:5(7Z,10Z,13Z,16Z,19Z))

Organism: Homo sapiens
Source: Harmonizome dataset HMDB Metabolites of Enzymes
Set type: metabolite
Association: protein-metabolite associations by manual literature curation
Measurement: association by literature curation

Genes (34):
APOA1, APOA4, APOA5, APOB, APOC3, APOE, CD36, CEL, CES1, CETP, CPT1A, CPT1B, CPT2, DGAT1, DGAT2, LIPA, LIPC, LIPE, LIPF, LIPG, LPL, MGLL, MOGAT1, MOGAT2, MOGAT3,
MTTP, P4HB, PLB1, PNLIP, PNLIPRP1, PNLIPRP2, PNPLA3, PNPLA4, SLC27A1

Link: http://www.hmdb.ca/metabolites/HMDB54898
